Organism: Saccharomyces cerevisiae
Source: YeastEnrichr library KEGG 2019
Set type: genes taking part in a curated pathway

Genes (336):
SUP5, tA(UGC)Q, SUF7, YNCK0004W, YNCG0041W, YNCD0020W, YNCB0017C, YNCO0013C, YNCM0027W, YNCK0019W, YNCM0007C, YNCB0007W, YNCO0012C, IMT3, YNCF0005C, YNCN0012C, YNCG0028W, YNCG0023C, SUF3, IMT2, MSR1, YNCG0037W, YNCG0034W, SUF23, YNCK0017W,
YNCN0008C, EMT2, tI(GAU)Q, YNCB0005C, SOE1, tH(GUG)Q, MSY1, YNCO0005W, tM(CAU)Q1, YNCD0016C, YNCG0005W, YNCE0027C, tK(UUU)Q, YNCP0001C, SUP53, YNCM0021C, tR(UCU)Q1, GUS1, YNCD0004W, MSW1, YNCE0004C, SUF20, YNCJ0017C, YNCK0006C, RRS1,
YNCE0014W, YNCF0008C, YNCK0014W, NAM2, YNCN0007W, tN(GUU)Q, YNCG0038C, tQ(UUG)Q, YNCN0004W, ILS1, YNCB0002W, EMT3, YNCO0019W, YNCB0015W, YNCB0013W, YNCM0020W, YNCP0020W, YNCL0036C, YNCP0024C, YNCP0007C, YNCJ0011W, YNCG0021W, YNCD0007C, tC(GCA)Q, SUP17,
SUF5, YNCG0011W, YNCL0033C, YNCG0040C, YNCL0049C, HSX1, YNCJ0014C, WRS1, YNCF0009C, YNCG0043C, SLM5, tL(UAA)Q, YNCN0006W, IMT4, YNCC0008W, tS(GCU)Q1, FMT1, YNCD0005C, YNCN0020C, SUP6, YNCD0001W, YNCD0029C, YNCL0001W, YNCG0030C, YNCO0004C,
YNCO0011W, YNCE0023W, YNCM0010W, YNCG0018C, tT(UGU)Q1, YNCD0008W, YNCM0004C, YNCJ0008W, YNCG0017W, HTS1, CDC65, HER2, YNCE0016C, YNCB0001W, YNCE0008C, CDC60, THS1, YNCG0008W, YNCL0040W, YNCL0007W, YNCK0011C, YNCL0032C, tF(GAA)Q, YNCE0022C, YNCJ0029W,
YNCP0017C, YNCE0012W, YNCD0013C, YNCM0019W, TRT2, YNCG0004W, YNCD0024C, SUP2, YNCM0022C, YNCD0022C, tS(UGA)Q2, YNCO0016W, YNCJ0012W, YNCK0010W, YNCL0047W, YNCE0009C, SUF16, YNCP0004C, EMT5, SUP19, YNCH0015W, YNCD0023C, YNCJ0013C, MSK1, YNCC0001C,
YNCG0022W, tP(UGG)Q, YNCG0007C, YNCJ0019C, tD(GUC)Q, MST1, YNCF0014C, SUP61, YNCJ0002C, TYS1, SUF1, YNCM0023C, GLN4, YNCH0001W, SUF6, YNCM0009C, YNCP0019W, YNCL0034W, YNCC0009C, YNCN0003W, SUF4, YNCN0010C, YNCG0036W, SUF11, YNCO0018W,
MSE1, YNCF0004C, YNCI0011W, tY(GUA)Q, EMT4, tV(UAC)Q, YNCD0031C, YNCD0017W, YNCE0018W, YNCG0039W, YNCI0009W, MSD1, YNCG0027W, YNCK0021W, YNCE0010W, YNCE0028C, YNCL0004C, YNCK0005C, YNCD0026W, YNCJ0006W, YNCD0011W, YNCK0018C, SUP11, YNCM0033C, YNCL0009C,
IMT1, YNCL0002C, YNCD0028W, YNCK0008W, KRS1, YNCM0029C, YNCM0024W, YNCE0026W, YNCJ0001C, GTF1, SUP16, YNCL0035C, YNCD0014C, SUP8, MSM1, YNCO0002W, YNCB0016W, SUP51, YNCC0005W, YNCP0011C, YNCH0010C, YNCG0009C, ISM1, YNCK0012C, YNCL0037W,
DIA4, YNCH0003C, YNCJ0005C, YNCO0021C, YNCL0008W, YNCP0022W, YNCB0011C, YNCE0029C, YNCE0025C, VAS1, YNCG0032W, YNCL0044W, SUP3, YNCN0009W, YNCK0003W, YNCH0006C, YNCL0050C, SUP7, YNCN0011W, YNCI0004W, YNCJ0023C, TRN1, PET112, SUF10, YNCD0021C,
YNCL0039W, YNCP0008C, DED81, YNCM0035C, YNCG0025C, SUF9, YNCP0018C, tR(ACG)Q2, YNCG0020C, YNCM0025C, YNCC0014W, SUP54, YNCF0011C, SUF2, YNCI0007C, YNCE0021C, SUF8, YNCB0004W, YNCD0015C, YNCJ0018W, YNCH0002C, MSF1, TRR4, YNCG0033W, YNCB0018W,
YNCN0015W, GRS1, SUF17, YNCD0006W, YNCI0002W, YNCK0016W, YNCO0029C, tM(CAU)Q2, YNCC0010C, tG(UCC)Q, YNCL0038W, YNCI0008C, YNCM0018C, YNCN0017W, YNCP0023W, YNCG0002C, YNCD0009W, GRS2, YNCH0005W, YNCD0012W, YNCG0016C, YNCP0010W, YNCI0003C, tW(UCA)Q, SUP56,
YNCG0003C, YNCO0031W, DPS1, YNCL0051C, YNCE0005W, FRS2, EMT1, YNCI0010C, TGA1, YNCD0019C, YNCI0005W, YNCH0009C, YNCK0007W, YNCG0029C, YNCE0013W, MES1, ALA1, YNCH0004C, YNCA0006C, YNCD0003W, YNCP0009W, AIM10, YNCG0046W, FRS1, YNCO0008W,
YNCG0031W, SES1, tE(UUC)Q, YNCB0012W, YNCJ0015W, YNCJ0026W, YNCG0042C, YNCB0006W, YNCH0016C, YNCP0016W, SUP4

Gene set: Aminoacyl-tRNA biosynthesis
